GO term: retinol metabolic process
Species: Dictyostelium discoideum
Database: Gene Ontology annotations
Description: The chemical reactions and pathways involving retinol, one of the three compounds that makes up vitamin A.
Identifier: GO:0042572
Synonyms: retinol metabolism; vitamin A1 alcohol metabolic process; vitamin A1 alcohol metabolism; vitamin A1 metabolic process; vitamin A1 metabolism
Parent terms: is a retinoid metabolic process; is a primary alcohol metabolic process; is a hormone metabolic process; is a olefinic compound metabolic process
Aspect: biological process
Evidence codes: IEA electronic annotation

Genes annotated directly (2):
- dgat1 (diacylglycerol O-acyltransferase 1): involved in, IEA
- dgat2 (diacylglycerol O-acyltransferase 2): involved in, IEA
